FOXC2 (forkhead box C2)
Homo sapiens, ChEA3 tissue library, urinary

Content: genes co-expressed with the factor in samples of this tissue

Co-expressed genes (300):
PKDCC SSBP3 MFAP2 NR2F1 SMO RTL5 WT1 TEAD2 NR2F2 COL26A1 CPXM1 HOXD4 MEX3A ZNF423 FBN3 PLEKHG2 NREP TRIL MDK GPC3 ADAMTS7 PCDHGC3 DPP6 ALDH1A2 LRRC4B
NDN EMID1 NAB2 MEST AC009336.19 SAMD11 MAGED4B TMEM98 HOXA3 GLI1 CLIP3 GDNF MEIS1 HOXC10 B4GALNT4 NCAM1 HIC1 HOXD10 MARCKSL1 MEIS2 EFS SIX5 DOC2B COL9A1 ZNF362
CNTFR SSBP4 ITM2C SLC32A1 DLG4 HOXD11 PTOV1 DBN1 GPX7 LYPD1 TGIF2 MAGED2 SCARF2 ZBTB46 DDAH2 IL11RA ADAMTS10 SMARCD3 DCHS1 EFNB3 CD248 PAX2 GPR173 PTMS ID3
CDH20 JUND HOXD9 PCBP4 EVL FBXL7 WDR86 NOL4L HOXC4 PIANP TCF7L1 PRRT2 HOXA5 C20orf96 REC8 DPYSL4 NPIPP1 NFATC4 ST8SIA2 H1-10 ELFN1 ZSCAN1 PCOLCE ZNF618 SERPINH1
HOXC6 ARHGAP33 TENM4 PLPPR3 FAM171A2 HOXA10 ZNF467 ROR2 RAB34 IP6K2 PTK7 SHISA3 EFEMP2 HOXB5 AGER PABPN1 ADAMTS15 RP11-1212A22.4 STMN1 ARGLU1 UBE2E3 KDM2B ERF ADGRL1 DNMT3A
NECTIN2 UNCX DACT2 IL17RD ATAT1 FNDC5 USP42 COL13A1 HOXC5 SEMA6C LHX1 ARHGEF40 RP11-129O7.2 DTX3 C1orf198 CH17-5A7.1 ZBED3 NOVA1 CCDC8 GFRA2 TTC28 RSPO3 RTF1 EVA1B ROBO2
EFNB1 DGKK APCDD1L BOC FZD2 SPSB4 ID4 ATN1 RBP1 MAFB TMEM178A FZD1 ZNF300 DACH1 GABBR1 PRDM11 UNC5C PLEKHG4B FGD1 SLC22A17 SYNGAP1 IGF2BP2 NLGN2 C1QTNF4 SLIT1
TSPOAP1 ITGA8 RARA TRPM5 ADGRA2 MXRA8 CTXN1 SHC2 PLEKHO1 BRSK1 KLHL14 AC138969.4 HOXA4 UBE2I ZFTA TCF21 SIX2 CCN4 SOX12 CES5AP1 CROCC SLC26A10P ZCCHC3 MATCAP1 ZSCAN18
EYA1 HOXB6 COL21A1 AKAP8L PCDHB15 DMPK LEF1 DENND5B FOXP4 AUTS2 NPHS1 ZNF135 HEPH RNF122 TBX22 BAHCC1 ETV4 INTS15 TRIB2 CXXC5 FRMD4A SEPTIN6 C1QTNF3 UPF3A CTD-3018O17.5
BMP7 KCNE5 PLEKHA4 BTNL2 WASF3 SCUBE3 KCNH2 CRTC1 SOBP EDNRA CDK3 KANK4 PBX2 LRP4 NNAT CACHD1 COL2A1 RBM4 BCL9 PCED1A TRABD2B MAGEL2 OR51A9P EMILIN1 FIZ1
EBF4 COL9A3 CYTH2 VASH1 DACT1 MLLT1 SALL1 IKZF4 FGFR1 FAM171A1 RP11-325O24.5 NES EHMT2 PDLIM7 CXCL12 SRF PLCG1 LUC7L TRO BMPER RNF144A OLFML3 NUP58P1 ZNF827 CCDC102A
HOXC9 PRSS50 PACS2 MACROH2A2 RAB11B CD276 MYADM CPAMD8 LMX1B NTRK2 GNG8 CCDC88C CADM1 RCBTB2 FGF17 AMPH SRSF6 SCX CCDC74B UBE2R2 DCAF5 PDCD7 HOXB3 LUC7L3 TBKBP1
